# pyruvate kinase activity

Organism: Arabidopsis thaliana
Source: Gene Ontology annotations
Aspect: molecular function
Evidence codes: IBA biological aspect of ancestor; IDA direct assay; IEA electronic annotation

Catalysis of the reaction: ADP + H+ + phosphoenolpyruvate = ATP + pyruvate.

Genes annotated directly (4):
- AT3G52990 (Pyruvate kinase family protein): enables, IEA
- PKP-ALPHA (Pyruvate kinase family protein): enables, IDA PMID:17557808; IEA; IBA
- PKP-BETA1 (plastidic pyruvate kinase beta subunit 1): enables, IDA PMID:17557808; IEA; IBA
- PKp3 (plastidial pyruvate kinase 3): enables, IDA PMID:17557808; IEA; IBA

Genes annotated directly: enables, IEA; IBA (10):
AT5G63680 AT3G55650 AT3G04050 AT2G36580 AT3G25960 AT3G49160 AT4G26390 AT5G56350 AT5G08570 AT3G55810

Identifier: GO:0004743
Parent terms: is a phosphotransferase activity, alcohol group as acceptor
